# CDP-diacylglycerol biosynthetic process

Organism: Macaca mulatta
Source: Gene Ontology annotations
Aspect: biological process
Evidence codes: IBA biological aspect of ancestor; IEA electronic annotation; ISS sequence or structural similarity

The chemical reactions and pathways resulting in the formation of CDP-diacylglycerol, CDP-1,2-diacylglycerol, a substance composed of diacylglycerol in glycosidic linkage with cytidine diphosphate.

Genes annotated directly (4):
- CDS1 (CDP-diacylglycerol synthase 1): involved in, IEA; ISS; IBA
- CDS2 (CDP-diacylglycerol synthase 2): involved in, IBA; IEA
- TAMM41 (TAM41 mitochondrial translocator assembly and maintenance homolog): involved in, IEA; IBA
- GPAM (glycerol-3-phosphate acyltransferase, mitochondrial): involved in, IEA

Identifier: GO:0016024
Synonyms: CDP-diacylglycerol anabolism; CDP-diacylglycerol biosynthesis; CDP-diacylglycerol formation; CDP-diacylglycerol synthesis
Parent terms: is a CDP-diacylglycerol metabolic process; is a glycerophospholipid biosynthetic process
